Relations of Homo sapiens TP53INP2 in curated interaction databases, through Pathway Commons

TP53INP2 interacts with BECN2 (BioGRID) [PMID 23954414]; GABARAPL2 (IntAct/BioGRID) [PMID 20010805]; MAP1LC3A (IntAct/BioGRID) [PMID 20010805, 25601754, 35044719]; RACK1 (BioGRID) [PMID 35271311]; TRAF6 (BioGRID) [PMID 35615533].